# UMR-106_cell

Organism: Homo sapiens
Source: Enrichr library Jensen TISSUES
Set type: genes or proteins expressed in a tissue or cell type
Resource: http://tissues.jensenlab.org/

Genes (17):
- TNFSF11 (TNF superfamily member 11)
- FGF23 (fibroblast growth factor 23)
- VDR (vitamin D receptor)
- RUNX2 (RUNX family transcription factor 2)
- PTH1R (parathyroid hormone 1 receptor)
- PTHLH (parathyroid hormone like hormone)
- MMP13 (matrix metallopeptidase 13)
- BGLAP (bone gamma-carboxyglutamate protein)
- SOST (sclerostin)
- SPP1 (secreted phosphoprotein 1)
- IGF1 (insulin like growth factor 1)
- PTH (parathyroid hormone)
- IBSP (integrin binding sialoprotein)
- TNFRSF11B (TNF receptor superfamily member 11b)
- CALCA (calcitonin related polypeptide alpha)
- ACP5 (acid phosphatase 5, tartrate resistant)
- SNORD3A (small nucleolar RNA, C/D box 3A)
